# cell proliferation in midbrain (GO:0033278)

Organism: Danio rerio
Source: FishEnrichr library GO Biological Process GeneRIF Predicted zscore
Set type: genes predicted for the term from their co-expression with genes already linked to it

Genes (71):
- apela (apelin receptor early endogenous ligand)
- asb11 (ankyrin repeat and SOCS box containing 11)
- bmp3 (bone morphogenetic protein 3)
- cacna1aa (calcium voltage-gated channel subunit alpha1 Aa)
- camk1db (calcium/calmodulin dependent protein kinase IDb)
- ccdc136b (coiled-coil domain containing 136b)
- ccnd1 (cyclin D1)
- cdk9 (cyclin dependent kinase 9)
- cdkn1bb (cyclin dependent kinase inhibitor 1Bb)
- clstn1 (calsyntenin 1)
- cntn1b (contactin 1b)
- col9a1b (collagen, type IX, alpha 1b)
- cplx2a (complexin 2a)
- crhb (corticotropin releasing hormone b)
- cxcr4a (C-X-C motif chemokine receptor 4a)
- ddx39ab (DExD-box helicase 39Ab)
- dkc1 (dyskerin pseudouridine synthase 1)
- dmrta2 (DMRT like family A2)
- dvl2 (dishevelled segment polarity protein 2)
- egf (epidermal growth factor)
- eif4ebp3l (eukaryotic translation initiation factor 4E binding protein 3, like)
- elavl1a (ELAV like RNA binding protein 1a)
- entpd5a (ectonucleoside triphosphate diphosphohydrolase 5a)
- etv4 (ETS variant transcription factor 4)
- etv5b (ETS variant transcription factor 5b)
- ezh2 (enhancer of zeste 2 polycomb repressive complex 2 subunit)
- fabp7a (fatty acid binding protein 7, brain, a)
- fbl (fibrillarin rRNA 2'-O-methyltransferase)
- fezf2 (FEZ family zinc finger 2)
- foxh1 (forkhead box H1)
- foxi1 (forkhead box i1)
- gdf3 (growth differentiation factor 3)
- gemin2 (gem nuclear organelle associated protein 2)
- gja1b (gap junction protein alpha 1b)
- hdac1 (histone deacetylase 1)
- her7 (hairy and enhancer of split related-7)
- id1 (inhibitor of DNA binding 1, HLH protein)
- ihhb (Indian hedgehog signaling molecule b)
- larp7 (La ribonucleoprotein 7, transcriptional regulator)
- leo1 (LEO1 component of Paf1/RNA polymerase II complex)
- maptb (microtubule-associated protein tau b)
- mkxa (mohawk homeobox a)
- ndrg4 (NDRG family member 4)
- nipblb (NIPBL cohesin loading factor b)
- npy (neuropeptide Y)
- pbx4 (pre-B-cell leukemia transcription factor 4)
- plrg1 (pleiotropic regulator 1)
- pnrc2 (proline-rich nuclear receptor coactivator 2)
- pou5f3 (POU domain, class 5, transcription factor 3)
- prmt5 (protein arginine methyltransferase 5)
- pth2 (parathyroid hormone 2)
- rac1a (Rac family small GTPase 1a)
- rasl11b (RAS-like, family 11, member B)
- s100b (S100 calcium binding protein, beta (neural))
- shhb (sonic hedgehog signaling molecule b)
- six3b (SIX homeobox 3b)
- slc1a2b (solute carrier family 1 member 2b)
- slc43a1a (solute carrier family 43 member 1a)
- snap25a (synaptosome associated protein 25a)
- snu13b (SNU13 homolog, small nuclear ribonucleoprotein b (U4/U6.U5))
- snw1 (SNW domain containing 1)
- sox11b (SRY-box transcription factor 11b)
- sox19a (SRY-box transcription factor 19a)
- sox3 (SRY-box transcription factor 3)
- sp5l (Sp5 transcription factor-like)
- stm (starmaker)
- szl (sizzled)
- tbx16 (T-box transcription factor 16)
- tbxta (T-box transcription factor Ta)
- vox (ventral homeobox)
- vrtn (vertebrae development associated)
